Set: WM3211
Species: Homo sapiens
Database: Enrichr library DepMap CRISPR GeneDependency CellLines 2023
Set type: genes whose CRISPR knockout reduces the fitness of a cancer cell line
Resource: https://depmap.org/

Genes (407):
EEFSEC, USE1, SPTLC2, TAF1D, NAA30, BRCA2, CCDC6, MUS81, MGRN1, DDRGK1, MRE11, PTTG1, DCP2, CDS2, NME2, CNIH4, XRCC2, PI4KB, KDM8, RRAGC, MT1HL1, TYRO3, NSMCE2, PRKRIP1, ELMO2,
GALE, KMT2A, MANF, RAC3, ZFC3H1, BRAT1, PCNX3, ITGAV, KRT33A, UFSP2, MED23, GNAI3, COG7, RHOA, PAXIP1, POT1, HOXC11, SRRM2, TM9SF2, TLCD1, HEXIM1, LGALS9B, NFYA, BRK1, ELOVL1,
TMSB10, TADA2B, VPS54, LIN54, PRCC, ABCA4, ZC3H13, GOLGA2, ARF1, XYLT2, UGP2, LIG1, RMND5A, VOPP1, ZNF143, TRAPPC13, SHC1, PTAR1, TRIO, PALB2, RNASEH2C, HASPIN, MCMBP, HNRNPA2B1, MAEA,
ARPC2, SHOC2, H1-2, BRMS1, MMGT1, GABARAP, SNAI2, RNASEH2A, CAMLG, SCYL1, NRDC, DROSHA, NDST1, DERL2, METTL1, EXT2, SFTA2, COL24A1, POM121, MZT2A, TSPAN4, COG6, TMED5, AQP7, ZDHHC24,
REV3L, ZFP36L2, LENG1, YAP1, PHF12, CROCC, PDCL, PKN2, SIK2, RELA, C1D, DICER1, EP300, RAB6A, PTPN1, YPEL1, ZFR, IWS1, TADA1, SLC35A2, CNPY2, ATP6V0E1, MAP2K7, RGP1, SPAG5,
ENPP7, MGAT1, ABCD3, CAPS, RAPGEF1, DOT1L, ANKRD65, WWTR1, FRS2, OR4C46, RNF168, BRIP1, DRAP1, PPP1R1A, MEMO1, PCGF1, WDR26, DIPK1A, NUP35, DOCK7, NPEPPS, EPOP, PBX2, GATAD1, SCG5,
KRTAP4-8, NCKAP1, SEPSECS, TSC22D2, SUZ12, DLG5, MXRA7, KLHL11, NFRKB, AKIRIN1, KIAA2013, F3, DDX19A, GBP1, OR1E2, FOXO3B, BNC2, RPRD1B, UBE2S, KDSR, ARID1B, IRS1, IPPK, EXT1, MLX,
TSEN34, ORC2, ARHGAP11A, EPC1, ATG12, ZNF593, RFWD3, MED19, RIC8A, GGNBP2, IGLON5, RCOR1, ERCC4, TM9SF3, DYNC1LI1, BTBD8, B4GALT5, CFDP1, CXXC1, FGFR1, PTK2, TAF5L, KRTAP5-3, PNISR, KRTAP4-3,
YIPF6, LLPH, ATXN7L3, SLC25A38, NASP, FEM1C, COG5, VCL, FGFR1OP2, UBA5, SLC39A10, FOSL1, UBE2G2, POLR2M, PXN, RC3H1, LRRC37A3, VPS4A, BAZ1B, LIN37, SRRD, LAGE3, RANBP1, ITGB1, MARCHF6,
PIGH, MEAF6, TEAD1, VKORC1L1, KAT2A, NABP2, EMC6, KRTAP5-1, GOLGA6L6, EGR2, EFR3A, EMC4, TMEM165, FERMT2, PQBP1, LSM14A, SUPT20H, PRKAR1A, ZNF658, IDH3A, SLC35B2, SMPD4, COG4, ITGA5, FBXO42,
TAF6L, FBLIM1, ARPC5, UBE2H, ZNHIT1, C19orf25, ZBTB39, B3GALT6, STT3A, IRF2BP2, STRIP1, WBP4, ZFP36L1, CSDE1, SSR2, SNRPA, MON2, TBX3, SINHCAF, IGF1R, F2R, CHRNG, PSMF1, ARHGEF7, RPE65,
CUL2, CDC42SE1, FAM20B, HS2ST1, RSRC2, PRDX2, CHKA, ZEB2, TECR, UFM1, VPS36, FZR1, NIPBL, PSTK, GANAB, METTL15, NR2F2, CERS2, VPS52, UXS1, GLCE, UBE4B, AHCYL1, MED10, BET1,
HAPSTR1, HNRNPF, MEN1, TSPYL5, SETD2, GMNN, CEP131, HK2, UFL1, ZNF281, TOR2A, ACSL3, PAK2, RBM33, GNB1, C1QTNF4, MED16, RNF40, SEPHS2, ICE2, PAGR1, DUSP22, MIOS, KIAA1143, PRDX6,
CMIP, PDCD5, OR6C6, LENG8, CCNC, ZNF217, UGCG, MBTD1, B3GAT3, B4GALT7, JUN, RAD51B, RHOG, ANKRD17, TLN1, OST4, MED24, PNKP, SLC39A9, EXTL3, WDR73, PHC1, UNC50, DSTYK, NPB,
POLQ, HAPLN2, SUPT7L, KIFBP, SAR1A, POLR1G, CRK, EDC4, SPTSSA, GLRX3, CFAP97D1, IL17D, COASY, SDHAF2, EIF4E2, AMY2A, PLEKHM1, MICALL1, ENSA, MED13L, STK11, TAPT1, JTB, PEF1, OR7G3,
INHBE, EXTL2, WDR83OS, NUP58, BLTP2, ACACA, MAPRE1, ANKRD52, PGBDF, MBTPS2, UCN, TMED9, ATP5MC1, CD2BP2, RSAD1, POLR1D, GNG5, GPI, ZNF468, CDK5RAP3, KRAS, FOXM1, CRYGD, MBNL1, TRIM61,
LCE3A, VTI1B, DDX17, C17orf58, PABIR1, KAT7, MED7
